GO term: regulation of uterine smooth muscle contraction
Species: Rattus norvegicus
Database: Gene Ontology annotations
Description: Any process that modulates the frequency, rate or extent of uterine smooth muscle contraction.
Identifier: GO:0070472
Synonyms: regulation of myometrial contraction; regulation of myometrial smooth muscle contraction; regulation of myometrium contraction
Parent terms: is a regulation of smooth muscle contraction
Regulates: regulates uterine smooth muscle contraction
Child terms with annotated genes: negative regulation of uterine smooth muscle contraction (2); positive regulation of uterine smooth muscle contraction (9)
Aspect: biological process
Evidence codes: IBA biological aspect of ancestor; IEA electronic annotation; ISO sequence orthology; ISS sequence or structural similarity

Genes annotated directly (5):
- Adra2b (adrenoceptor alpha 2B): involved in, IEA
- Adra2c (adrenoceptor alpha 2C): involved in, IEA
- Setd3 (SET domain containing 3, actin N3(tau)-histidine methyltransferase): involved in, ISS; IBA; IEA; ISO
- Tacr1 (tachykinin receptor 1): involved in, IEA; ISO
- Tacr2 (tachykinin receptor 2): involved in, IEA; ISO

Further genes annotated to more specific terms (7):
- Adra2a (adrenoceptor alpha 2A)
- Oxtr (oxytocin receptor)
- Abat (4-aminobutyrate aminotransferase)
- Tacr3 (tachykinin receptor 3)
- Oxt (oxytocin/neurophysin I prepropeptide)
- Lck (LCK proto-oncogene, Src family tyrosine kinase)
- Gper1 (G protein-coupled estrogen receptor 1)
